developmental and epileptic encephalopathy 78
Homo sapiens, Rat Genome Database disease ontology annotations

A developmental and epileptic encephalopathy characterized by onset in the first days or weeks of life of refractory seizures followed by severely impaired intellectual development that has material basis in heterozygous mutation in the GABRA2 gene on chromosome 4p12.

Identifier: DOID:0112214
Synonyms: DEE78; early infantile epileptic encephalopathy 78; EIEE78
Parent terms: is a early infantile epileptic encephalopathy; is a autosomal dominant disease; is a developmental and epileptic encephalopathy
Evidence codes: IAGP association of genotype and phenotype

Genes annotated directly (2):
- YY1 (YY1 transcription factor): IAGP from ClinVar PMID:25741868
- GABRA2 (gamma-aminobutyric acid type A receptor subunit alpha2): IAGP from ClinVar; IAGP from ClinVar PMID:25741868; IAGP from ClinVar PMID:28492532 | susceptibility, IAGP from OMIM
